cellular response to glutathione
Macaca mulatta, Gene Ontology annotations

Any process that results in a change in state or activity of a cell (in terms of movement, secretion, enzyme production, gene expression, etc.) as a result of a glutathione stimulus.

Identifier: GO:0072753
Parent terms: is a response to glutathione; is a cellular response to nitrogen compound; is a cellular response to oxygen-containing compound
Aspect: biological process
Evidence codes: IEA electronic annotation

Genes annotated directly (1):
- AFG3L2 (AFG3 like matrix AAA peptidase subunit 2): involved in, IEA
